Organism: Homo sapiens
Source: miEAA, NPInter precursor

microRNAs (2):
hsa-mir-216b hsa-mir-222

microRNA set: AUTS2
